Amyloidosis corneal
Homo sapiens, Enrichr library Rare Diseases AutoRIF Gene Lists

Set type: genes associated with a disease
Resource: https://amp.pharm.mssm.edu/geneshot/

Genes (47):
IDE ARC ACD TRPM2 GSN ABO HTRA1 CDA OCLN COL8A2 IDS FGA APOA1 EPCAM PNP TYR TACSTD2 CTNS TTF1 CLU GFAP TGFB1 FAP FURIN CHST6
CAPS ITCH LTF TGFBI APOE SLK CAPS2 CAST TTR GLA BOC RPE KRT12 KRT3 IAPP HLF POLE KL SFN APP LCAT TJP1
